Autosomal dominant keratitis
Homo sapiens, Orphanet rare diseases and associated genes

A rare genetic inflammatory corneal disorder characterized by anterior stromal corneal opacification and vascularization of the peripheral cornea with potential central progression and subsequent reduction in visual acuity. Variable features include abnormalities of the iris, such as stromal defects and ectropion uveae, as well as foveal hypoplasia.

Identifier: ORPHA:2334
Parent terms: is a Rare genetic inflammatory/autoimmune corneal disorder; is a Rare inflammatory/autoimmune corneal disorder

Associated genes (1):
- PAX6 (paired box 6): disease-causing germline mutation(s), PMID:7668281
